Stomatocytosis Result
Homo sapiens, Harmonizome dataset DisGeNET Gene-Phenotype Associations

Link: https://www.disgenet.org/browser/0/1/0/C0677598
Set type: phenotype
Association: gene-phenotype associations curated from genetic association studies
Measurement: genetic association by data aggregation from genome-wide association and other genetic association studies

Genes (13):
RHAG, SLC2A1, GYPC, ABCB6, ABCG8, SLC4A1, ABCG5, ERF, SPTA1, SPTB, GP1BA, PIEZO1, EPB41
